Organism: Mus musculus
Source: TFLink, small-scale evidence

Targets (68):
- Slc27a1 (solute carrier family 27 (fatty acid transporter), member 1): chromatin immunoprecipitation assay, inferred by curator [GTRD, TRED, TRRUST]; PMID 17202159, 9933587, 29087512, 27924024
- Cd36 (CD36 molecule): chromatin immunoprecipitation assay, inferred by curator [GTRD, TRRUST]; PMID 19710929, 29087512, 27924024
- Scarb1 (scavenger receptor class B, member 1): chromatin immunoprecipitation assay, inferred by curator [GTRD, TRED]; PMID 27924024, 17202159
- Akr1c18 (aldo-keto reductase family 1, member C18): chromatin immunoprecipitation assay, inferred by curator [GTRD, TRRUST]; PMID 27924024, 29087512, 20032461
- Lpl (lipoprotein lipase): chromatin immunoprecipitation assay, inferred by curator [GTRD, TRED, TRRUST]; PMID 17202159, 29087512, 10634806, 27924024
- Tbx21 (T-box 21): chromatin immunoprecipitation assay, inferred by curator [GTRD, TRRUST]; PMID 29087512, 12816998, 27924024
- Pex11a (peroxisomal biogenesis factor 11 alpha): chromatin immunoprecipitation assay, inferred by curator [GTRD, TRRUST]; PMID 29087512, 27924024, 16534556
- Slc22a1 (solute carrier family 22 (organic cation transporter), member 1): chromatin immunoprecipitation assay, inferred by curator [GTRD, TRED]; PMID 27924024, 17202159
- Mmp12 (matrix metallopeptidase 12): chromatin immunoprecipitation assay, inferred by curator [GTRD, TRRUST]; PMID 18823978, 29087512, 27924024
- Mttp (microsomal triglyceride transfer protein): chromatin immunoprecipitation assay, inferred by curator [GTRD, TRED]; PMID 27924024, 17202159
- Apoa2 (apolipoprotein A-II): chromatin immunoprecipitation assay, inferred by curator [GTRD, TRED]; PMID 27924024, 17202159
- Gys2 (glycogen synthase 2): chromatin immunoprecipitation assay, inferred by curator [GTRD, TRRUST]; PMID 29087512, 27924024, 17437057
- Mpo (myeloperoxidase): inferred by curator [TRRUST]; PMID 16956579, 29087512
- Nfkb1 (nuclear factor of kappa light polypeptide gene enhancer in B cells 1, p105): chromatin immunoprecipitation assay, inferred by curator [GTRD, TRED]; PMID 27924024, 17202159
- Spp1 (secreted phosphoprotein 1): chromatin immunoprecipitation assay, inferred by curator [GTRD, TRRUST]; PMID 29087512, 27924024, 17360982
- Serpine2 (serine (or cysteine) peptidase inhibitor, clade E, member 2): chromatin immunoprecipitation assay, inferred by curator [GTRD, TRRUST]; PMID 20400680, 29087512, 27924024
- Cebpa (CCAAT/enhancer binding protein alpha): chromatin immunoprecipitation assay, inferred by curator [GTRD, TRRUST]; PMID 14764586, 29087512, 27924024
- Cdkn2a (cyclin dependent kinase inhibitor 2A): chromatin immunoprecipitation assay, inferred by curator [GTRD, TRRUST]; PMID 16239970, 29087512, 27924024
- Il6ra (interleukin 6 receptor, alpha): chromatin immunoprecipitation assay, inferred by curator [GTRD, TRRUST]; PMID 14764586, 29087512, 27924024
- Aip (aryl-hydrocarbon receptor-interacting protein): chromatin immunoprecipitation assay, inferred by curator [GTRD, TRED]; PMID 27924024, 17202159
- Il6st (interleukin 6 signal transducer): chromatin immunoprecipitation assay, inferred by curator [GTRD, TRRUST]; PMID 14764586, 29087512, 27924024
- Mecr (mitochondrial trans-2-enoyl-CoA reductase): chromatin immunoprecipitation assay, inferred by curator [GTRD, TRED]; PMID 27924024, 17202159
- Serpine1 (serine (or cysteine) peptidase inhibitor, clade E, member 1): inferred by curator [TRRUST]; PMID 20400680, 29087512
- Retsat (retinol saturase (all trans retinol 13,14 reductase)): chromatin immunoprecipitation assay, inferred by curator [GTRD, TRRUST]; PMID 29087512, 18289917, 27924024
- Fabp1 (fatty acid binding protein 1, liver): chromatin immunoprecipitation assay, inferred by curator [GTRD, TRED, TRRUST]; PMID 17202159, 12479582, 29087512, 27924024
- Med1 (mediator complex subunit 1): chromatin immunoprecipitation assay, inferred by curator [GTRD, TRED]; PMID 27924024, 17202159
- Gsk3b (glycogen synthase kinase 3 beta): chromatin immunoprecipitation assay, inferred by curator [GTRD, TRRUST]; PMID 15716483, 29087512, 27924024
- Sgpp1 (sphingosine-1-phosphate phosphatase 1): chromatin immunoprecipitation assay, inferred by curator [GTRD, TRRUST]; PMID 29087512, 27924024, 17360982
- Angptl4 (angiopoietin-like 4): chromatin immunoprecipitation assay, inferred by curator [GTRD, TRED, TRRUST]; PMID 17202159, 15190076, 29087512, 27924024
- Scd1 (stearoyl-Coenzyme A desaturase 1): chromatin immunoprecipitation assay, inferred by curator [GTRD, TRED]; PMID 27924024, 17202159
- Cpt1a (carnitine palmitoyltransferase 1a, liver): chromatin immunoprecipitation assay, inferred by curator [GTRD, TRRUST]; PMID 18566121, 29087512, 27924024
- Ucp2 (uncoupling protein 2 (mitochondrial, proton carrier)): chromatin immunoprecipitation assay, inferred by curator [GTRD, TRRUST]; PMID 19710929, 29087512, 27924024
- Pxmp4 (peroxisomal membrane protein 4): chromatin immunoprecipitation assay, inferred by curator [GTRD, TRRUST]; PMID 19710929, 29087512, 27924024
- Apob (apolipoprotein B): chromatin immunoprecipitation assay, inferred by curator [GTRD, TRED]; PMID 27924024, 17202159
- Gata3 (GATA binding protein 3): chromatin immunoprecipitation assay, inferred by curator [GTRD, TRED]; PMID 27924024, 17202159
- Cyp7a1 (cytochrome P450, family 7, subfamily a, polypeptide 1): chromatin immunoprecipitation assay, inferred by curator [GTRD, TRED, TRRUST]; PMID 10777541, 27924024, 17202159, 29087512, 12117567
- Dhrs4 (dehydrogenase/reductase 4): chromatin immunoprecipitation assay, inferred by curator [GTRD, TRED]; PMID 27924024, 17202159
- Hsp90ab1 (heat shock protein 90 alpha (cytosolic), class B member 1): chromatin immunoprecipitation assay, inferred by curator [GTRD, TRED]; PMID 27924024, 17202159
- Cebpd (CCAAT/enhancer binding protein delta): chromatin immunoprecipitation assay, inferred by curator [GTRD, TRRUST]; PMID 14764586, 29087512, 27924024
- Acox1 (acyl-Coenzyme A oxidase 1, palmitoyl): chromatin immunoprecipitation assay, inferred by curator [GTRD, TRED]; PMID 27924024, 17202159
- Stat5a (signal transducer and activator of transcription 5A): chromatin immunoprecipitation assay, inferred by curator [GTRD, TRRUST]; PMID 29087512, 27924024, 21542777
- Nfkbia (nuclear factor of kappa light polypeptide gene enhancer in B cells inhibitor, alpha): chromatin immunoprecipitation assay, inferred by curator [GTRD, TRED, TRRUST]; PMID 14976045, 19438714, 27924024, 17202159, 29087512
- Fbp2 (fructose bisphosphatase 2): chromatin immunoprecipitation assay, inferred by curator [GTRD, TRRUST]; PMID 19710929, 29087512, 27924024
- Acsl1 (acyl-CoA synthetase long-chain family member 1): chromatin immunoprecipitation assay, inferred by curator [GTRD, TRED]; PMID 27924024, 17202159
- Acot1 (acyl-CoA thioesterase 1): chromatin immunoprecipitation assay, inferred by curator [GTRD, TRRUST]; PMID 29087512, 17485727, 27924024
- Aldh3a2 (aldehyde dehydrogenase family 3, subfamily A2): chromatin immunoprecipitation assay, inferred by curator [GTRD, TRRUST]; PMID 27924024, 29087512, 20032461
- Ptgs2 (prostaglandin-endoperoxide synthase 2): chromatin immunoprecipitation assay, inferred by curator [GTRD, TRRUST]; PMID 29087512, 27924024, 20583136
- Slc15a1 (solute carrier family 15 (oligopeptide transporter), member 1): inferred by curator [TRRUST]; PMID 16751172, 29087512, 25016014
- Nr1i2 (nuclear receptor subfamily 1, group I, member 2): chromatin immunoprecipitation assay, inferred by curator [GTRD, TRRUST]; PMID 29087512, 27924024, 21933665
- Folr2 (folate receptor beta): chromatin immunoprecipitation assay, inferred by curator [GTRD, TRRUST]; PMID 19710929, 29087512, 27924024
- Pltp (phospholipid transfer protein): chromatin immunoprecipitation assay, inferred by curator [GTRD, TRED]; PMID 27924024, 17202159
- Hsd11b1 (hydroxysteroid 11-beta dehydrogenase 1): chromatin immunoprecipitation assay, inferred by curator [GTRD, TRED]; PMID 27924024, 17202159
- Nox1 (NADPH oxidase 1): chromatin immunoprecipitation assay, inferred by curator [GTRD, TRED]; PMID 27924024, 17202159
- Fabp4 (fatty acid binding protein 4, adipocyte): chromatin immunoprecipitation assay, inferred by curator [GTRD, TRRUST]; PMID 29087512, 27924024, 19717768
- Il6 (interleukin 6): chromatin immunoprecipitation assay, inferred by curator [GTRD, TRRUST]; PMID 15001458, 29087512, 27924024
- Lgals4 (lectin, galactose binding, soluble 4): chromatin immunoprecipitation assay, inferred by curator [GTRD, TRRUST]; PMID 19710929, 29087512, 27924024
- Aurkaip1 (aurora kinase A interacting protein 1): chromatin immunoprecipitation assay, inferred by curator [GTRD, TRED]; PMID 27924024, 17202159
- Cited2 (Cbp/p300-interacting transactivator, with Glu/Asp-rich carboxy-terminal domain, 2): chromatin immunoprecipitation assay, inferred by curator [GTRD, TRED]; PMID 27924024, 17202159
- Trib3 (tribbles pseudokinase 3): chromatin immunoprecipitation assay, inferred by curator [GTRD, TRRUST]; PMID 29087512, 27924024, 15107844
- Pdk4 (pyruvate dehydrogenase kinase, isoenzyme 4): chromatin immunoprecipitation assay, inferred by curator [GTRD, TRED, TRRUST]; PMID 17202159, 18566121, 29087512, 27924024
- Cidea (cell death-inducing DNA fragmentation factor, alpha subunit-like effector A): chromatin immunoprecipitation assay, inferred by curator [GTRD, TRRUST]; PMID 17462989, 29087512, 27924024
- Ucp3 (uncoupling protein 3 (mitochondrial, proton carrier)): chromatin immunoprecipitation assay, inferred by curator [GTRD, TRED, TRRUST]; PMID 10342807, 16857752, 27924024, 11259402, 24391766, 17202159 and 1 more
- Abcd4 (ATP-binding cassette, sub-family D member 4): chromatin immunoprecipitation assay, inferred by curator [GTRD, TRRUST]; PMID 12381268, 29087512, 27924024
- Abcc2 (ATP-binding cassette, sub-family C member 2): chromatin immunoprecipitation assay, inferred by curator [GTRD, TRED]; PMID 27924024, 17202159
- Slc25a20 (solute carrier family 25 (mitochondrial carnitine/acylcarnitine translocase), member 20): chromatin immunoprecipitation assay, inferred by curator [GTRD, TRRUST]; PMID 29087512, 27924024, 19577614
- Bcl2 (B cell leukemia/lymphoma 2): chromatin immunoprecipitation assay, inferred by curator [GTRD, TRRUST]; PMID 27924024, 29087512, 17965419
- Cebpb (CCAAT/enhancer binding protein beta): chromatin immunoprecipitation assay, inferred by curator [GTRD, TRED, TRRUST]; PMID 17202159, 14764586, 29087512, 27924024
- Mmp3 (matrix metallopeptidase 3): inferred by curator [TRED]; PMID 17202159

Transcription factor: Ppara (peroxisome proliferator activated receptor alpha)
